Gene set: cell division slow WBPhenotype:0000363
Species: Caenorhabditis elegans
Database: WormEnrichr library Phenotypes WormBase 2018
Set type: genes associated with a phenotype

Genes (17):
abtm-1 emb-5 emb-25 ran-3 npp-9 emb-13 emb-7 emb-2 cdc-25.2 emb-4 ima-2 ran-1 imb-1 mel-30 emb-8 tyms-1 ran-2
